spinocerebellar ataxia 2
Drosophila melanogaster, Alliance of Genome Resources disease annotations

An autosomal dominant cerebellar ataxia that is characterized by ataxia, bulbar palsy, peripheral neuropathy chorea and muscle atrophy, has material basis in mutation in the ATXN2 gene.

Identifier: DOID:0050955
Synonyms: olivopontocerebellar atrophy 2; olivopontocerebellar atrophy, Holguin type; olivopontocerebellar atrophy II; OPCA2; SCA2; spinocerebellar ataxia, Cuban type
Parent terms: is a autosomal dominant cerebellar ataxia; is a olivopontocerebellar atrophy
Evidence codes: IEA electronic annotation

Associated genes (1):
- Atx2 (Ataxin-2): implicated, CEA (P{UAS-Atx2.WT.ADARcd}unspecified) PMID:38768217; CEA (P{TRiP.HMS02726}unspecified) PMID:30989774; CEA (Atx2<X1>) PMID:29772202; 1 more | implicated via orthology, IEA based on ATXN2 (Hsa), Atxn2 (Mmu)

Shown not to apply (1):
- Atx2 : not implicated, CEA (P{UAS-Atx2.ΔcIDR.ADARcd}unspecified) PMID:38768217; CEA (P{UAS-Atx2.ΔPAM2.ADARcd}unspecified) PMID:38768217
